Disease: familial Mediterranean fever
Species: Drosophila melanogaster
Database: Alliance of Genome Resources disease annotations
Description: An autoinflammatory disease characterized by recurrent episodes of fever and acute inflammation of the membranes lining the abdomen, joints and lungs; that has material basis in mutations in the MEFV gene, which encodes the protein pyrin.
Identifier: DOID:2987
Synonyms: benign paroxysmal peritonitis; Familial Paroxysmal Polyserositis; FAMILIAL PERIODIC FEVER; FMF; Periodic Disease; periodic diseases
Parent terms: is a autosomal genetic disease; is a Hereditary Autoinflammatory Diseases
Evidence codes: IEA electronic annotation

Associated genes (41):
- Acer (Angiotensin-converting enzyme-related): implicated via orthology, IEA based on ACE (Hsa)
- Ance (Angiotensin converting enzyme): implicated via orthology, IEA based on ACE (Hsa)
- Ance-2 (Ance-2): implicated via orthology, IEA based on ACE (Hsa)
- Ance-3 (Ance-3): implicated via orthology, IEA based on ACE (Hsa)
- Ance-4 (Ance-4): implicated via orthology, IEA based on ACE (Hsa)
- Ance-5 (Ance-5): implicated via orthology, IEA based on ACE (Hsa)
- Cat (Catalase): marker via orthology, IEA based on CAT (Hsa)
- CatB (Catalase B): marker via orthology, IEA based on CAT (Hsa)
- CG10226 (uncharacterized protein): implicated via orthology, IEA based on ABCB1 (Hsa)
- CG34355 (uncharacterized protein): marker via orthology, IEA based on THBD (Hsa)
- CG7560 (uncharacterized protein): implicated via orthology, IEA based on MTHFR (Hsa)
- Cyp6a13 (Cytochrome P450 6a13): implicated via orthology, IEA based on CYP3A4 (Hsa)
- Cyp6a14 (Cytochrome P450 6a14): implicated via orthology, IEA based on CYP3A4 (Hsa)
- Cyp6a16 (Cytochrome P450 6a16): implicated via orthology, IEA based on CYP3A4 (Hsa)
- Cyp6a17 (Cytochrome P450 6a17): implicated via orthology, IEA based on CYP3A4 (Hsa)
- Cyp6a18 (Cytochrome P450 6a18): implicated via orthology, IEA based on CYP3A4 (Hsa)
- Cyp6a19 (Cytochrome P450 6a19): implicated via orthology, IEA based on CYP3A4 (Hsa)
- Cyp6a20 (Cytochrome P450 6a20): implicated via orthology, IEA based on CYP3A4 (Hsa)
- Cyp6a23 (Cytochrome P450 6a23): implicated via orthology, IEA based on CYP3A4 (Hsa)
- Cyp6a8 (Cytochrome P450 6a8): implicated via orthology, IEA based on CYP3A4 (Hsa)
- Cyp6a9 (Cytochrome P450 6a9): implicated via orthology, IEA based on CYP3A4 (Hsa)
- Cyp6d2 (Cytochrome P450 6d2): implicated via orthology, IEA based on CYP3A4 (Hsa)
- Cyp6d4 (Cytochrome P450 6d4): implicated via orthology, IEA based on CYP3A4 (Hsa)
- Cyp6d5 (Cytochrome P450 6d5): implicated via orthology, IEA based on CYP3A4 (Hsa)
- Cyp6g1 (Cytochrome P450 6g1): implicated via orthology, IEA based on CYP3A4 (Hsa)
- Cyp6g2 (Cytochrome P450 6g2): implicated via orthology, IEA based on CYP3A4 (Hsa)
- Cyp6v1 (Cytochrome P450 6v1): implicated via orthology, IEA based on CYP3A4 (Hsa)
- Cyp6w1 (Cytochrome P450 6w1): implicated via orthology, IEA based on CYP3A4 (Hsa)
- Cyp9b1 (Cytochrome P450 9b1): implicated via orthology, IEA based on CYP3A4 (Hsa)
- Cyp9b2 (Cytochrome P450 9b2): implicated via orthology, IEA based on CYP3A4 (Hsa)
- Cyp9c1 (Cytochrome P450 9c1): implicated via orthology, IEA based on CYP3A4 (Hsa)
- Cyp9f2 (Cytochrome P450 9f2): implicated via orthology, IEA based on CYP3A4 (Hsa)
- Cyp9f3 (Cytochrome P450 9f3): implicated via orthology, IEA based on CYP3A4 (Hsa)
- Cyp9h1 (Cytochrome P450 9h1): implicated via orthology, IEA based on CYP3A4 (Hsa)
- knk (knickkopf): marker via orthology, IEA based on THBD (Hsa)
- Mdr49 (Multi drug resistance 49): implicated via orthology, IEA based on ABCB1 (Hsa)
- Mdr50 (Multi drug resistance 50): implicated via orthology, IEA based on ABCB1 (Hsa)
- Mdr65 (Multi drug resistance 65): implicated via orthology, IEA based on ABCB1 (Hsa)
- Spn28Dc (Serpin 28Dc): implicated via orthology, IEA based on SERPINE1 (Hsa)
- Tehao (tehao): implicated via orthology, IEA based on TLR4 (Hsa)
- Tl (Toll): implicated via orthology, IEA based on TLR4 (Hsa)
